Organism: Homo sapiens
Source: Enrichr library COVID-19 Related Gene Sets 2021
Set type: gene sets from coronavirus studies: infection signatures, host interactors and screen hits
Resource: https://maayanlab.cloud/covid19/

Genes (441):
VNN2, TXNDC17, COMMD4, SIPA1, NDUFA3, YIF1A, TNIP2, PUF60, TWF2, FADD, MCRIP1, BPGM, FXYD3, CDH11, MPST, LRWD1, TRABD, MAP1LC3A, TSSC4, TMC6, REX1BD, SLC52A2, ZNF135, FBXO6, TSC22D4,
TSPO, TMEM101, RPS28, TMEM9, STOM, AMY1C, YDJC, PEX6, NHERF2, RBM42, DDIT4, DEF8, UBTD1, TOMM7, MVP, TAGLN2, MAD2L2, JTB, HLA-DOA, ABHD8, CORO1B, TSLIG3C, AIFM3, EEF1D, STOML3,
BST1, NHLRC4, OXLD1, R3HCC1, STK11, DGCR6L, SLC39A13, TMEM102, RPL29, MRPL58, KLHDC9, ST6GALNAC4, THAP11, TMEM160, CLIC3, PSENEN, STUB1, COMT, CYP27A1, TPRA1, DCTN3, CYP39A1, B3GALT4, XAB2, RASSF7,
GPRC5C, CCNO, HYAL2, BIK, DNPH1, MRPL34, GAMT, PPP4C, IGFBP7, DDX49, CLDN3, ANXA1, UTS2B, NR2F6, TSPAN15, CACFD1, TSPAN9, PLIN3, AMY1B, SAA2, CRYBB2, ZNHIT1, VPS51, KIRREL3, MRPL23,
ETFB, PEX5, MXD4, HDAC11, MRPL57, RPL9, SLC16A12, FBXW5, ANXA3, BCDIN3D, TST, SIVA1, TUBA4B, NOP53, WFDC2, TMEM129, KCNF1, PTPA, CHCHD2, CYSRT1, RPS14, GSTA3, TMEM132A, RIDA, RPUSD1,
ATP2A3, CLDN4, CIB1, TMEM141, RPS19, SF3B5, GATD1, CDC42EP5, DPP7, SLC20A2, SMO, PRR15, REPIN1, BPHL, ISOC2, RPL18A, GALNT18, RABEP2, DLX4, GUK1, PLEKHF1, MVB12A, WDR25, POLR2F, ATP6V0B,
POLR3GL, CTSH, PRRX2, LYPD2, CYB5D2, CYB561, BAD, RRAD, CCDC22, WDR18, PKN1, SLC43A2, USH1C, TSR3, NUDT14, HAGHL, CDKN1A, MRPL28, INHBA, SMIM22, RPS18, PDLIM4, PGPEP1, PLD3, MRPS26,
RPS9, LAMTOR4, ACTR1B, HSF1, PSMB5, SLC12A7, SLC47A2, DEPP1, NDUFB11, UQCRQ, SPRR2E, B9D2, ID3, DCTPP1, ALKBH7, MSRB1, PECR, ADGRB2, CFAP97D2, AURKAIP1, PITPNM1, MZT2B, ANAPC11, PROC, PSMA7,
INSL3, BOK, CACNG6, ELFN1, DYDC2, AP1S3, MRPL12, RHOD, PWWP2B, EMC10, RPL39, CMC1, RPL31, NEU1, CLP1, SNAPIN, BAX, PTPRT, AGPAT2, PEX16, SCAND1, SERTAD1, SPNS1, SLC2A4RG, CERS4,
GNA15, DEGS2, CRB3, NELFB, ELOB, NME3, IFT25, NUBP2, RRAGA, DDAH2, DGCR6, TMED1, CYBA, ACADS, GALNT11, FCGRT, RPS5, RPS21, KCNQ1, LAPTM4A, HES6, C6, PMM1, ALDH3B1, SMPD3,
PIN1, LGALS3, FLYWCH2, FKBP8, SPINT2, FNDC11, CTSD, RASSF4, YIPF2, MACROD1, KLHL27, NR1H2, LMAN2, CYREN, TMEM208, CD151, ORAI1, JOSD2, COMMD5, TMEM98, AP2S1, ADH1B, FRMD8, RMDN3, CDIPT,
ADAP1, APC2, DDTL, MYDGF, ARSA, ANKRD65, RPL3, CYB5R1, GAS6, QSOX1, LRFN4, ADGRE5, CHID1, RBX1, CTU2, NTHL1, FDXR, GSDMD, PEPD, GRAMD1C, ECI1, DLK2, MAP1S, PLA2G10, LYNX1,
DPP3, LYPLA2, TRADD, FAU, TRAPPC6A, UBL5, PRADC1, MRPS12, SEPHS2, CHCHD5, ATP6V0E2, ARRB1, CHTF8, GIPC1, RNPEP, RPL13A, B4GALNT4, POLR2E, B3GAT3, TAX1BP3, ITPA, MDFI, COX14, LAGE3, VILL,
TEDC1, LSM7, NUDT18, CUTA, CAPS, TMSB4X, TMEM14C, HBB, LLGL1, MBD3, CSNK1G2, ABCC6, BCAS4, DNASE1L1, PSMB3, OLFM4, STARD10, RNPEPL1, WFDC3, SNX17, ESRRA, NBL1, LBH, MIEF2, HLA-DRA,
ZMYND10, BAK1, ENDOG, PGLS, IGFBP2, MCRIP2, IVD, SAT2, LGALS7B, MED18, TOM1, GALR2, RNH1, FAM53B, OXTR, TMEM250, NDUFV1, PSKH1, TMEM125, TMEM59, ROMO1, CD74, SSR4, SMIM1, PITX1,
SLC16A3, ADCK2, AKR7A2, EMC4, RPS19BP1, TIMM13, BBS5, CHCHD1, PSMB10, BCL2L12, AMY1A, RPS29, ZNF524, DRC12, SERF2, PRDX5, PLTP, RGS19, CYB561A3, NACC2, MRPL41, THEM6, POLE4, SLC75A1, POLR2L,
ABHD17A, ZDHHC12, FASTK, PPP1R3F, SAYSD1, CLDN7, NUDT8, PPP1R16A, ATP13A2, SYAP1, CHMP1A, ACYP2, TNFRSF18, GPAA1, COPE, NUDT16L1, SSNA1, B4GALT7, LTF, SMPD2, ZNF837, PSAP, SELENOH, EVA1B, PIP5KL1,
PLXNA1, ZNHIT2, NDUFB7, FBXW9, CPTP, PHPT1, TIMM29, VASN, COMMD8, SMDT1, ARPC4, PDXK, PMVK, TMED9, KLHDC8B, NOSIP

Gene list: Top 500 downregulated genes in human nasal epithelial cells with SARS-CoV-2 infection (Mutant, 72 hpi) from GEO GSE162131
Study: GSE162131
